adrenal chromaffin cell differentiation
Mus musculus, Gene Ontology annotations

The process in which a relatively unspecialized cell acquires specialized structural and/or functional features of an adrenal chromaffin cell. An adrenal chromaffin cell is a neuroendocrine cell that stores epinephrine secretory vesicles.

Identifier: GO:0061104
Parent terms: is a glandular epithelial cell differentiation; is a neuroendocrine cell differentiation; part of adrenal gland development
Aspect: biological process
Evidence codes: IMP mutant phenotype

Genes annotated directly (2):
- Ascl1 (achaete-scute family bHLH transcription factor 1): acts upstream of or within, IMP (occurs in adrenal gland; results in acquisition of features of chromaffin cell) PMID:12361965
- Insm1 (insulinoma-associated 1): involved in, IMP PMID:18094025
